Organism: Homo sapiens
Source: Enrichr library Rummagene transcription factors
Set type: gene sets mined from supplementary tables of open-access papers
Resource: https://rummagene.com/

Genes (355):
LPGAT1, ACTR2, HOXB5, ABHD2, LBR, LETM1, TRMT1L, TXNIP, SPRED2, HSPG2, HCFC1, EBPL, TFF3, DCAF7, SBNO1, CNGB3, PDE4D, LUZP2, SMAD4, TK1, ENPP3, HTT, RDH10, FOXK1, KMT5B,
SLC12A2, SLITRK3, VWF, L3MBTL3, CYFIP2, VPS13C, KCNJ3, ATP1B1, PUM2, PCDHB16, SERINC5, DRC7, REEP3, E2F7, ZNF600, NKAIN1, AK4P3, PTP4A1, TIMMDC1, OPRK1, BBX, SLC25A15, CDK6, CHD3, MEX3B,
EMB, GTF3C1, DPYSL5, HOOK1, CELSR1, H2AC8, SETD1B, MTAP, TP53BP2, SLC19A2, MED13L, CYP4V2, TNRC18, HS2ST1, RNF169, PREX1, BCOR, IGF1R, TBL1XR1, NUDT12, ETV1, MAP3K20, GINS4, ZMAT3, SYT4,
NFE2L1, ROBO1, SACM1L, ZMYND8, BRD3, DYNC2I2, KSR2, CCDC91, LRBA, HUWE1, MAT2B, SLC6A17, DIDO1, SETBP1, MMD, ITGA2, GEMIN5, SLC29A3, TPPP, TGFBR2, USP24, ZNF644, ZWINT, MIB1, NEDD1,
USP7, IGFBP7, KLF10, MMP16, CTDSP2, XBP1, XPO4, GOLM1, KIF3C, RREB1, GPAM, ARSB, SLC7A5, PEG3, TTN, NAA30, ATP8B2, CTDSPL2, PLCB4, THADA, APOBEC3G, MAP2K6, SHROOM2, ARID5B, PTGFR,
ATXN1, SEH1L, CSNK1A1, IPMK, ATL2, AHR, RBM47, FBXO21, GNAQ, HNRNPA3, EML4, SHCBP1, ZNF618, ATN1, DNAH5, THSD7A, AMPD3, ZDHHC17, KCNQ5, MTMR12, FRY, DNAH8, ACER2, ZNF608, NRP1,
TMEM176B, BCL11B, RNF125, TRPS1, SIM2, ZNF217, SLC38A1, FXR1, TANC1, DGKB, SRGN, TRIQK, MYO6, MACF1, LRIG3, SPTB, LRP5, SLX4IP, RAD21, TAFA2, LPP, KITLG, DIPK2A, PRRC2B, ADA,
CALCRL, FOXO1, NMNAT2, APOBEC3F, PPP2R1B, PBX1, TCF7L2, ARID2, WNK2, RNF213, AGPAT4, C1RL, PTPN4, POC1A, CIP2A, SLC1A1, PHTF2, SFRP1, INO80D, TMEM181, HSD17B12, NECTIN1, EGFR, TMEM123, HECTD2,
TBL1X, MIPEP, H2AC4, ZBBX, ARRDC3, NRARP, MXRA7, SPIN4, AKAP13, ABLIM1, GFRA1, EXPH5, NCSTN, KMT2E, DOCK10, IDE, TJP1, RNFT2, PODXL, ZNF800, TBL1Y, ST7, PABPC1, CNKSR3, MND1,
RIN2, ZFHX3, SEMA4D, CTTNBP2NL, ATP2B1, ARHGAP21, DIP2B, LARP1, BAZ2B, PRTG, SHANK2, VPS13D, GAB1, DYNC1H1, CCNK, ARID1B, MAP1B, ILF3, ZRANB2, PTCHD4, PRR12, TRIM68, TNFAIP2, APOBEC3H, BMPR1B,
GRAMD4, NR1D2, ARG1, NEDD4L, ZNF827, RICTOR, TET2, AEBP2, SBF2, TNFRSF11B, RFC3, BCLAF1, NEIL3, ZNF516, ZMIZ1, LIMD1, ZNF648, MYO10, MKI67, ORC1, CAMKK2, SCAI, NUP160, ADGRV1, GINS2,
RPS6KB1, PAK3, ZCCHC2, GASK1B, TENM4, MYRF, NETO1, ACVR2A, RALGAPA2, CTBP2, NFE2L3, AHNAK, DHX29, DTL, NAALADL2, PPP1R9B, EIF4EBP2, DLG5, CA12, SHROOM3, SMNDC1, TGIF1, TENM2, DPYSL2, PIK3R1,
SMPDL3A, SETX, NUAK1, SLC25A24, SLC16A7, SLC7A11, TRAPPC10, AHNAK2, CD74, NCAM2, GSE1, NCAPG2, RORA, ST8SIA4, TLE3, CHRD, CACNA1H, HDX, NFIB, FBXO15, FOXP1, SYNC, GAL, APOBEC3D, PABPC3,
RMI1, HGD, RFX3, APOBEC3B, PXDN, TOMM20, SLC24A1, SORL1, TNFRSF19, CANX, SLC6A20, ABCC1, E2F8, NUF2, AK4, MTR, MTFR1, YES1, EXTL3, PDZRN3, ZNF493, GLCE, TMTC4, ATXN3, PTMA,
CKS1B, SOBP, SREK1, CCNI, LY6E

Gene list: PMC4872073-supp Gkv1528 nar-02930-x-2015-File004.xlsx-Table S2A-CREB1 Target Genes CREB1
Study: PMC4872073
